Disease: immunodeficiency 23
Species: Xenopus tropicalis
Database: Alliance of Genome Resources disease annotations
Description: A combined T cell and B cells immunodeficiency characterized by marked atopy and autoimmunity caused by increased T(H)2 and T(H)17 cytokine production by CD4(+) T cells, T-cell lymphopenia, reduced memory B-cell numbers, recurrent respiratory and skin infections beginning in early childhood, increased serum IgE, and variable developmental delay or intellectual impairment that has material basis in homozygous or compound heterozygous mutation in the PGM3 gene on chromosome 6q14.1.
Identifier: DOID:0111953
Synonyms: CID due to PGM3 deficiency; combined immunodeficiency due to PGM3 deficiency; IMD23; Immunodeficiency-Vasculitis-Myoclonus Syndrome; immunodeficiency with hyper IgE and cognitive impairment; IVMS
Parent terms: is a autosomal recessive disease; is a combined T cell and B cell immunodeficiency
Evidence codes: IEA electronic annotation

Associated genes (1):
- pgm3 (phosphoglucomutase 3): implicated via orthology, IEA based on PGM3 (Hsa)
